Organism: Rattus norvegicus
Source: Gene Ontology annotations
Aspect: biological process
Evidence codes: IEA electronic annotation; IMP mutant phenotype; ISO sequence orthology

Genes annotated directly (8):
- Bloc1s6 (biogenesis of lysosomal organelles complex 1 subunit 6): involved in, IEA
- Brca2 (BRCA2, DNA repair associated): involved in, IMP PMID:16964288
- Guca2b (guanylate cyclase activator 2B): involved in, IEA; ISO
- Rara (retinoic acid receptor, alpha): acts upstream of or within, ISO | involved in, IEA
- Rarb (retinoic acid receptor, beta): acts upstream of or within, ISO | involved in, IEA
- Rarg (retinoic acid receptor, gamma): acts upstream of or within, ISO | involved in, IEA
- Rasal2 (RAS protein activator like 2): involved in, IEA; ISO
- Taf10 (TATA-box binding protein associated factor 10): acts upstream of or within, ISO | involved in, ISO

Genes annotated directly: acts upstream of or within, ISO (143):
Aaas, Abcc1, Abl2, Adarb1, Add1, Alkal1, Alkal2, Ankrd11, Apba1, Apba2, Ar, Arid5b, Atf5, Atm, Atn1, Atp1a3, Atrx, Brinp2, Brinp3, Ccm2, Cdkn1c, Cela1, Clic4, Coa5, Comp,
Comt, Cox10, Creld2, Ctc1, Dhcr7, Dicer1, Dlk1, Dmd, Dnaaf3, Duox2, En1, Ercc1, Ercc2, Ercc5, Ercc6, Etnk2, Ext1, Fabp1, Fam170a, Fkbp8, Flvcr1, Fosl2, G6pc1, Galnt3, Garem1,
Gigyf2, Gins3, Gmnc, Gnas, Gpd2, Gpx4, Grhl2, Gusb, Heg1, Helt, Hesx1, Hhex, Hmga1, Hmga2, Hoxa5, Icmt, Ift80, Igf1, Ihh, Kat2a, Kdm2a, Kdm6a, Klf2, Kmt2c, Large1,
Llgl2, Mfsd8, Mir34b, Mir34c, Mir449a, Mir449c, Mme, Mtor, Ncoa3, Ndufs6, Nek1, Notch2, Odad3, Otoa, Palb2, Pcdh15, Pcnt, Pde4d, Pkdcc, Plag1, Plekha1, Pmp22, Ppp1r13l, Ptpn11, Rbbp6,
Rc3h2, Rmi1, Rpl29, Scnn1b, Sco1, Scp2, Selenom, Sik3, Six3, Slc12a2, Slc12a5, Slc1a2, Slc25a25, Slc4a10, Slitrk1, Slitrk6, Smo, Smpd3, Sos1, Sp2, Stil, Stk40, Tal2, Tarbp2, Tbl1xr1,
Tcf7l2, Tmed2, Tnks2, Tns2, Tp53, Ttc8, Unc79, Vps13a, Vps13b, Wdr48, Wdtc1, Wwtr1, Xpa, Xrcc2, Zfp36l1, Zfp950l8, Zfx, Zmpste24

Genes annotated directly: involved in, ISO (11):
Ghrh, Enpp1, Wdr11, Pikfyve, Ep300, Col3a1, Cntnap2, Npr2, Prickle1, Nfix, Plec

GO term: multicellular organism growth
The increase in size or mass of an entire multicellular organism, as opposed to cell growth.
Identifier: GO:0035264
Parent terms: is a multicellular organismal process; is a developmental growth
